# NVP-BHG712 isomer (part 3 of 3)

Organism: Homo sapiens
Source: Probes & Drugs

Targets, continued:
- MT-CO2: biochemical pActivity 6.81
- GRK2 (G protein-coupled receptor kinase 2): biochemical pActivity 6.43
- IGF2BP3: biochemical pActivity 5.72
- LSM12: biochemical pActivity 5.29
- PIN4: biochemical pActivity 4.95
- TXNDC5: biochemical pActivity 6.3
- DTYMK: biochemical pActivity 5.0
- RPL13: biochemical pActivity 7.71
- CS: biochemical pActivity 4.21
- RPL8: biochemical pActivity 6.92
- FDPS: biochemical pActivity 7.26
- PRKD3: biochemical pActivity 5.94
- CSNK2B (casein kinase 2 beta): biochemical pActivity 7.05
- PSMC4: biochemical pActivity 6.29
- AIMP2: biochemical pActivity 7.3
- CAPZA2: biochemical pActivity 5.62
- SLC16A1: biochemical pActivity 5.53
- NDUFB8 (NADH:ubiquinone oxidoreductase subunit B8): biochemical pActivity 6.13
- RELA: biochemical pActivity 6.46
- PRKAR2A: biochemical pActivity 6.49
- TIMM50: biochemical pActivity 5.73
- BAZ1A: biochemical pActivity 7.73
- SQOR: biochemical pActivity 5.24
- ACBD3: biochemical pActivity 7.38
- VAMP8: biochemical pActivity 5.34
- EEF1G: biochemical pActivity 9.31
- TST: biochemical pActivity 7.4
- UBE2V1: biochemical pActivity 4.26
- GRK6: biochemical pActivity 5.62
- MMS19: biochemical pActivity 5.89
- CDK1: biochemical pActivity 5.27
- RPS20 (ribosomal protein S20): biochemical pActivity 5.44
- CUL2: biochemical pActivity 5.6
- ACTN1: biochemical pActivity 6.75
- SPINT2: biochemical pActivity 7.75
- MDH2: biochemical pActivity 7.27
- MRPS23: biochemical pActivity 4.94
- SLC39A3: biochemical pActivity 7.5
- SBDS: biochemical pActivity 6.08
- SLIRP: biochemical pActivity 9.67
- P4HA1: biochemical pActivity 9.88
- C2CD5: biochemical pActivity 7.44
- PSMB8: biochemical pActivity 5.04
- SARS1: biochemical pActivity 4.04
- HDAC2: biochemical pActivity 7.05
- PYCR1: biochemical pActivity 7.3
- KRTCAP2: biochemical pActivity 5.12
- AFG3L2: biochemical pActivity 6.22
- DBNL: biochemical pActivity 8.23
- GCDH: biochemical pActivity 6.83
- MTOR (mechanistic target of rapamycin kinase): biochemical pActivity 6.35
- APEX1 (apurinic/apyrimidinic endodeoxyribonuclease 1): biochemical pActivity 7.14
- SPAG5: biochemical pActivity 8.74
- DPM1: biochemical pActivity 5.54
- NUDC: biochemical pActivity 6.29
- UBAP2: biochemical pActivity 5.35
- BMPR2: biochemical pActivity 7.83
- RPLP2: biochemical pActivity 7.32
- ATR: biochemical pActivity 7.98
- AFF4: biochemical pActivity 7.91
- EI24: biochemical pActivity 6.72
- RRM1: biochemical pActivity 5.24
- IRAK3: biochemical pActivity 7.95
- PAG1 (phosphoprotein membrane anchor with glycosphingolipid microdomains 1): biochemical pActivity 6.06
- TCERG1 (transcription elongation regulator 1): biochemical pActivity 7.27
- MAP4: biochemical pActivity 5.14
- ACVR2B: biochemical pActivity 8.52
- MRPL12: biochemical pActivity 6.93
- STMN1: biochemical pActivity 5.08
- PFKL: biochemical pActivity 7.47
- ATP2A2: biochemical pActivity 7.63
- GDI2: biochemical pActivity 6.29
- SNRNP200 (small nuclear ribonucleoprotein U5 subunit 200): biochemical pActivity 6.27
- FARSA: biochemical pActivity 7.1
- ATP6V1G1: biochemical pActivity 5.03
- CBR1: biochemical pActivity 6.83
- TAGLN2: biochemical pActivity 6.99
- CSNK1G2: biochemical pActivity 4.9
- CSNK1E: biochemical pActivity 8.46
- CAPN2: biochemical pActivity 7.11
- NDUFS2: biochemical pActivity 5.91
- TPM3: biochemical pActivity 4.72
- DNAJB12: biochemical pActivity 9.09
- ACSL3: biochemical pActivity 4.43
- ATP5F1A (ATP synthase F1 subunit alpha): biochemical pActivity 5.76
- MRPS24: biochemical pActivity 6.14
- LCK: biochemical pActivity 5.46
- PRKG1: biochemical pActivity 5.6
- KDELR1: biochemical pActivity 9.6
- MAP2K6 (mitogen-activated protein kinase kinase 6): biochemical pActivity 5.77
- PRKAG1: biochemical pActivity 7.73
- COPS3 (COP9 signalosome subunit 3): biochemical pActivity 6.96
- ACOX1: biochemical pActivity 5.57
- ERMP1 (endoplasmic reticulum metallopeptidase 1): biochemical pActivity 5.4
- LRBA: biochemical pActivity 6.78
- SRSF2: biochemical pActivity 8.03
- SLC25A1: biochemical pActivity 5.32
- GHDC: biochemical pActivity 4.48
- TPRKB: biochemical pActivity 6.28
- MAPK8: biochemical pActivity 7.53
- ADGRE5: biochemical pActivity 5.38
- NIBAN2: biochemical pActivity 4.37
- ITCH: biochemical pActivity 5.19
- NUCB2: biochemical pActivity 4.1
- STX18: biochemical pActivity 7.74
- CDV3 (CDV3 homolog): biochemical pActivity 7.19
- CDK7: biochemical pActivity 7.33
- SRP14: biochemical pActivity 5.45
- SLC30A6: biochemical pActivity 6.68
- AKR7A2: biochemical pActivity 6.82
- EPHB3: biochemical pActivity 5.19; cellular pActivity 6.72
- GAPDH: biochemical pActivity 7.22
- DNM2 (dynamin 2): biochemical pActivity 6.33
- SND1: biochemical pActivity 6.24
- COX6A1: biochemical pActivity 8.05
- HEXB (hexosaminidase subunit beta): biochemical pActivity 7.26
- ICMT: biochemical pActivity 5.11
- EIF3E: biochemical pActivity 6.29
- RPS5: biochemical pActivity 7.3
- CDK6: biochemical pActivity 9.53
- TOMM70: biochemical pActivity 8.75
- HDLBP: biochemical pActivity 4.72
- CCNK: biochemical pActivity 5.85
- DYNLL2: biochemical pActivity 6.6
- RPS10: biochemical pActivity 7.37
- GTF3C3: biochemical pActivity 6.02
- FASN: biochemical pActivity 6.97
- EXOC3: biochemical pActivity 7.5
- LIMS1 (LIM zinc finger domain containing 1): biochemical pActivity 5.09
- RPL7: biochemical pActivity 4.91
- PLA2G2A: biochemical pActivity 5.71
- SACM1L: biochemical pActivity 7.36
- EIF4G2: biochemical pActivity 4.07
- SEC24C: biochemical pActivity 5.83
- SMARCC1: biochemical pActivity 6.27
- MAPK7: biochemical pActivity 5.35
- DDX20: biochemical pActivity 7.63
- PSAT1: biochemical pActivity 6.58
- CDC23: biochemical pActivity 5.59
- RPL9: biochemical pActivity 5.28
- LIMK2: biochemical pActivity 6.04
- DCAF7: biochemical pActivity 6.78
- PI4KA: biochemical pActivity 4.3
- POLR1C: biochemical pActivity 6.3
- TM9SF4: biochemical pActivity 4.02
- UMPS (uridine monophosphate synthetase): biochemical pActivity 7.1
- GNB1 (G protein subunit beta 1): biochemical pActivity 5.59
- LANCL1: biochemical pActivity 7.27
- PRKCD: biochemical pActivity 9.89
- CDK13: biochemical pActivity 5.08
- MAPRE2: biochemical pActivity 4.46
- TK1: biochemical pActivity 7.81
- CYCS: biochemical pActivity 6.97
- ATP6V1H: biochemical pActivity 5.62
- MYBBP1A: biochemical pActivity 5.71
- FANCI: biochemical pActivity 5.67
- SEPTIN7: biochemical pActivity 5.49
- PRMT1: biochemical pActivity 4.43
- GTF2I: biochemical pActivity 7.03
- CSNK1A1: biochemical pActivity 5.98
- FAH (fumarylacetoacetate hydrolase): biochemical pActivity 7.56
- MNAT1: biochemical pActivity 5.53
- PHB2: biochemical pActivity 7.16
- GPR180: biochemical pActivity 6.55
- GATAD2B: biochemical pActivity 8.52
- MAPK15: biochemical pActivity 7.74
- MTCL3: biochemical pActivity 8.28
- VARS1: biochemical pActivity 7.71
- ATP6V1E1: biochemical pActivity 6.71
- CCT2: biochemical pActivity 7.27
- DDRGK1: biochemical pActivity 7.24
- SSB: biochemical pActivity 7.55
- TARS1: biochemical pActivity 7.24
- MAP3K11 (mitogen-activated protein kinase kinase kinase 11): biochemical pActivity 5.44
- TBL2: biochemical pActivity 5.43
- PSPC1: biochemical pActivity 5.59
- DBI: biochemical pActivity 7.03
- CDC42BPG: biochemical pActivity 7.02
- HNRNPH1: biochemical pActivity 4.88
- OXA1L: biochemical pActivity 5.19
- SKIC3: biochemical pActivity 8.36
- SLC35B2: biochemical pActivity 4.41
- SEC62: biochemical pActivity 5.13
- MAP3K4: biochemical pActivity 7.47
- ERP44: biochemical pActivity 4.7
- LCP1: biochemical pActivity 4.62
- CD63: biochemical pActivity 4.16
- GNAI2: biochemical pActivity 6.93
- SDC1: biochemical pActivity 6.04
- S100A11: biochemical pActivity 4.51
- STK16: biochemical pActivity 7.78
- SLC37A4: biochemical pActivity 6.29
- TXNL1: biochemical pActivity 6.58
- GPKOW: biochemical pActivity 4.97
- PITPNB: biochemical pActivity 5.95
- PRKCA (protein kinase C alpha): biochemical pActivity 8.83
- SNRPA: biochemical pActivity 7.45
- MAPKAPK2: biochemical pActivity 7.43
- TIMM44: biochemical pActivity 6.51
- BAG6: biochemical pActivity 8.49
- TES: biochemical pActivity 4.16
- RO60: biochemical pActivity 7.69
- AURKB: biochemical pActivity 7.12
- RPA1: biochemical pActivity 7.99
- HARS1: biochemical pActivity 4.33
- RPL26: biochemical pActivity 7.79
- PFDN2 (prefoldin subunit 2): biochemical pActivity 4.04
- TUBGCP2: biochemical pActivity 7.4
- SNX1: biochemical pActivity 7.75
- CSNK1D: biochemical pActivity 7.28
- USP10: biochemical pActivity 7.41
- SEC23IP: biochemical pActivity 7.12
- DTD1: biochemical pActivity 7.7
- TALDO1: biochemical pActivity 6.45
- TPP2: biochemical pActivity 6.31
- CYRIB: biochemical pActivity 4.37
- SLC30A5: biochemical pActivity 6.96
- CNP: biochemical pActivity 4.12
- MAP1B: biochemical pActivity 8.0
- MTX2: biochemical pActivity 5.75
- ACIN1: biochemical pActivity 5.16
- PIK3R1: biochemical pActivity 7.58
- TMEM109: biochemical pActivity 8.27
- ALYREF: biochemical pActivity 5.35
- EPHA8: cellular pActivity 6.68
- UGGT1: biochemical pActivity 7.36
- RPL14: biochemical pActivity 5.14
- L1CAM: biochemical pActivity 7.58
- UCHL5: biochemical pActivity 7.24
- GTF3C2 (general transcription factor IIIC subunit 2): biochemical pActivity 7.86
- GLG1: biochemical pActivity 6.79
- ALDH7A1: biochemical pActivity 8.32
- DNAJA3: biochemical pActivity 6.72
- OSTC: biochemical pActivity 5.94
- KPNA2: biochemical pActivity 8.25
- NFXL1: biochemical pActivity 5.5
- STAT5B: biochemical pActivity 8.37
- FEN1: biochemical pActivity 5.99
- RPS21: biochemical pActivity 8.17
- SLC6A6: biochemical pActivity 7.07
- PGR: biochemical pActivity 8.15
- TUBGCP3: biochemical pActivity 8.76
- EXOC4: biochemical pActivity 7.31
- MCM6: biochemical pActivity 6.46
- VAPA (VAMP associated protein A): biochemical pActivity 6.36
- TMEM63A: biochemical pActivity 5.97
- RPS18: biochemical pActivity 8.16
- KPNA4: biochemical pActivity 7.57
- KPNB1: biochemical pActivity 7.27
- TSPO: biochemical pActivity 7.62
- DAD1 (defender against cell death 1): biochemical pActivity 4.48
- HSP90AB2P: biochemical pActivity 6.24
- PTK2: biochemical pActivity 7.71
- RPL11 (ribosomal protein L11): biochemical pActivity 5.79
- FH: biochemical pActivity 4.44
- ARPC3: biochemical pActivity 7.18
- MAP2K5: biochemical pActivity 9.05
- AURKA: biochemical pActivity 5.48
- TRIM4: biochemical pActivity 6.85
- PRMT5: biochemical pActivity 5.52
- DNAJA2: biochemical pActivity 4.39
- MAT2A: biochemical pActivity 7.59
- CISD2: biochemical pActivity 7.23
- HNRNPK: biochemical pActivity 6.74
- RFTN1: biochemical pActivity 5.2
- SF1: biochemical pActivity 7.09
- GOLT1B: biochemical pActivity 7.01
- PIGO: biochemical pActivity 6.87
- MYLK: biochemical pActivity 9.5
- ARID2: biochemical pActivity 5.32
- FUS (FUS DNA/RNA binding protein): biochemical pActivity 7.44
- ATP5F1D: biochemical pActivity 4.01
- PRKAB2: biochemical pActivity 8.0
- MKI67: biochemical pActivity 7.4
- PLAA: biochemical pActivity 6.38
- HAT1: biochemical pActivity 7.28
- DIMT1: biochemical pActivity 6.24
- QPCTL: biochemical pActivity 8.24
- ARF5: biochemical pActivity 4.77
- PHYKPL: biochemical pActivity 4.51
- USO1: biochemical pActivity 4.65
- FUBP1: biochemical pActivity 7.31
- C18orf63: biochemical pActivity 4.1
- ARPC5 (actin related protein 2/3 complex subunit 5): biochemical pActivity 5.53
- TMED9: biochemical pActivity 8.4
- RRP1B: biochemical pActivity 5.76
- RPS4X: biochemical pActivity 6.29
- CBX3 (chromobox 3): biochemical pActivity 6.84
- UBE2I: biochemical pActivity 6.54
- STIP1: biochemical pActivity 7.24
- SMARCE1: biochemical pActivity 6.95
- NEK9: biochemical pActivity 7.64
- PYGB: biochemical pActivity 5.16
- YBX1: biochemical pActivity 7.25
- COPS2: biochemical pActivity 4.1
- ROCK2: biochemical pActivity 6.42
- TMEM165: biochemical pActivity 7.77
- RPL23A: biochemical pActivity 7.87
- RPL23: biochemical pActivity 5.12
- NT5DC2: biochemical pActivity 5.76
- CKS2: biochemical pActivity 5.21
- PDS5B: biochemical pActivity 7.43
- COX5B: biochemical pActivity 4.87
- HSPA5: biochemical pActivity 7.62
- TUBB2B: biochemical pActivity 7.85
- RCC2: biochemical pActivity 4.42
- ARPC1B: biochemical pActivity 7.3
- MAVS: biochemical pActivity 6.41
- PSMD12: biochemical pActivity 7.3
- TFAM: biochemical pActivity 7.31
- AP3B1: biochemical pActivity 7.31
- LBR: biochemical pActivity 7.09
- BTK: biochemical pActivity 5.65
- AIMP1: biochemical pActivity 7.24
- DCTN1: biochemical pActivity 7.63
- AIFM2: biochemical pActivity 8.59
- GMFG: biochemical pActivity 8.63
- ZNF787: biochemical pActivity 7.5
- SRM (spermidine synthase): biochemical pActivity 6.68
- P4HB: biochemical pActivity 4.93
- STK3: biochemical pActivity 5.15
- HNRNPA0 (heterogeneous nuclear ribonucleoprotein A0): biochemical pActivity 7.76
- PIGK: biochemical pActivity 7.08
- CRKL: biochemical pActivity 5.03
- ATL3: biochemical pActivity 6.9
- TUBB: biochemical pActivity 8.04
- FGFR1: biochemical pActivity 7.41
- CDK16: biochemical pActivity 5.24
- TPT1: biochemical pActivity 6.09
- CEP170: biochemical pActivity 6.96
- EMC2 (ER membrane protein complex subunit 2): biochemical pActivity 6.48
- GSS: biochemical pActivity 4.92
- TEX264: biochemical pActivity 7.28
- DCXR: biochemical pActivity 9.02
- TOMM22: biochemical pActivity 4.39
- ATP5ME: biochemical pActivity 6.28
- HNRNPC: biochemical pActivity 5.12
- PDHA1: biochemical pActivity 6.35
- ABCB7: biochemical pActivity 7.54
- PSMD5 (proteasome 26S subunit, non-ATPase 5): biochemical pActivity 9.31
- TARBP1: biochemical pActivity 4.2
- EIF2B1: biochemical pActivity 4.54
- COX4I1: biochemical pActivity 6.35
- GRHPR: biochemical pActivity 4.16
- MARK3: biochemical pActivity 6.5
- SPTLC2 (serine palmitoyltransferase long chain base subunit 2): biochemical pActivity 7.61
- ILF3 (interleukin enhancer binding factor 3): biochemical pActivity 7.76
- BUB3: biochemical pActivity 7.17
- CDK5: biochemical pActivity 5.04
- RAC2: biochemical pActivity 7.21
- ANXA7: biochemical pActivity 7.16
- IGF2R: biochemical pActivity 7.24
- GRB2: biochemical pActivity 6.29
- PRRC2C (proline rich coiled-coil 2C): biochemical pActivity 5.6
- MON2: biochemical pActivity 6.72
- NCLN: biochemical pActivity 7.28
- AASDHPPT: biochemical pActivity 5.26
- PBK: biochemical pActivity 6.44
- DCX: biochemical pActivity 5.03
- RPL3: biochemical pActivity 4.98
- LARS1: biochemical pActivity 6.58
- BID: biochemical pActivity 8.04
- ACTR3: biochemical pActivity 6.28
- POP1: biochemical pActivity 7.28
- EMD: biochemical pActivity 6.3
- MATR3: biochemical pActivity 7.64
- CAND1: biochemical pActivity 5.76
- SMG1: biochemical pActivity 6.93
- WASHC5 (WASH complex subunit 5): biochemical pActivity 5.51
- RPL24: biochemical pActivity 4.57
- DPP3: biochemical pActivity 4.01
- SAMM50: biochemical pActivity 8.09
- HINT1: biochemical pActivity 6.5
- RPL15: biochemical pActivity 7.23
- STXBP1: biochemical pActivity 8.83
- ESD: biochemical pActivity 6.93
- PSMC6: biochemical pActivity 6.79
- SARNP (SAP domain containing ribonucleoprotein): biochemical pActivity 4.87
- CDK9: biochemical pActivity 7.02
- ANAPC7: biochemical pActivity 7.28
- SRP72: biochemical pActivity 6.21
- ERH: biochemical pActivity 6.09
- GCN1: biochemical pActivity 7.24
- TMPO: biochemical pActivity 8.01
- PUM1: biochemical pActivity 4.55
- NCAPH: biochemical pActivity 6.74
- AIP: biochemical pActivity 7.36
- TLN1: biochemical pActivity 7.38
- MCM7: biochemical pActivity 4.3
- UBA2: biochemical pActivity 4.7
- ARPC2: biochemical pActivity 7.32
- PRKCQ: biochemical pActivity 5.58
- VIL1: biochemical pActivity 4.2
- CPSF7: biochemical pActivity 5.78
- NUTF2: biochemical pActivity 6.38
- POTEE: biochemical pActivity 5.99
- GANAB: biochemical pActivity 7.39
- RIPK2: biochemical pActivity 7.69
- NARS1: biochemical pActivity 5.25
- RANBP2: biochemical pActivity 4.41
- TNS4: biochemical pActivity 5.11
- RTN4 (reticulon 4): biochemical pActivity 5.45
- GEMIN5 (gem nuclear organelle associated protein 5): biochemical pActivity 6.63
- NSUN2: biochemical pActivity 9.73
- ACACA: biochemical pActivity 7.31
- IKBKE: biochemical pActivity 5.24
- ZFR: biochemical pActivity 6.83
- ABHD12: biochemical pActivity 4.98
- CHEK1: biochemical pActivity 4.77
- TTN: biochemical pActivity 7.92
- TEX13A: biochemical pActivity 6.1
- AK2: biochemical pActivity 7.25
- RAB5IF: biochemical pActivity 6.49
- GAK (cyclin G associated kinase): biochemical pActivity 5.88
- DSP: biochemical pActivity 6.54
- NONO: biochemical pActivity 7.29
- KIF5B: biochemical pActivity 4.74
- MRTO4: biochemical pActivity 6.51
- BCLAF1: biochemical pActivity 8.27
- CAPG: biochemical pActivity 4.84
- U2AF2: biochemical pActivity 6.3
- EZR: biochemical pActivity 7.08
- MAPK14: biochemical pActivity 5.03
- SDHA: biochemical pActivity 5.63
- HMGB3: biochemical pActivity 4.11
- FKBP8: biochemical pActivity 7.52
- MELK: biochemical pActivity 5.24
- TTC14: biochemical pActivity 5.63
- PDE12: biochemical pActivity 4.15
- RPL31: biochemical pActivity 8.35
- RFC4: biochemical pActivity 5.78
- PRKD2: biochemical pActivity 7.51
- NDUFB9: biochemical pActivity 6.61
- NDUFS6 (NADH:ubiquinone oxidoreductase subunit S6): biochemical pActivity 5.5
- FADS2: biochemical pActivity 6.39
- RER1: biochemical pActivity 5.4
- PCNP: biochemical pActivity 6.7
- CNBP: biochemical pActivity 6.86
- HMGB2: biochemical pActivity 7.28
- COLGALT1: biochemical pActivity 5.11
- BCAP31: biochemical pActivity 5.77
- RUVBL1: biochemical pActivity 5.08
- LETM1: biochemical pActivity 4.54
- S100P: biochemical pActivity 6.23
- ATP5PB: biochemical pActivity 7.95
- KDELR2: biochemical pActivity 7.29
- NDUFV1: biochemical pActivity 4.6
- YWHAB: biochemical pActivity 7.09
- RPL34: biochemical pActivity 7.07
- SERBP1: biochemical pActivity 4.96
- GOT1: biochemical pActivity 6.08
- STK10: biochemical pActivity 7.49
- CELF2: biochemical pActivity 10.34
- MYLK3: biochemical pActivity 6.54
- PFAS: biochemical pActivity 4.24
- NAA15: biochemical pActivity 5.68
- CAMK2B: biochemical pActivity 9.05
- ATAD3B: biochemical pActivity 7.73
- ESYT2: biochemical pActivity 7.54
- PMPCB: biochemical pActivity 7.32
- BOLA2: biochemical pActivity 4.48
- CMBL: biochemical pActivity 7.28
- PRKCSH: biochemical pActivity 7.24
- SLC25A3: biochemical pActivity 5.09
- CLSPN: biochemical pActivity 7.29
- TRIM28: biochemical pActivity 7.1
- ASH2L: biochemical pActivity 4.96
- AKR1C2 (aldo-keto reductase family 1 member C2): biochemical pActivity 6.26
- EIF3D: biochemical pActivity 7.3
- GLI2: biochemical pActivity 8.01
- PDK3: biochemical pActivity 6.92
- MAPRE1: biochemical pActivity 7.04
- TARDBP: biochemical pActivity 6.75
- TM9SF2: biochemical pActivity 6.93
- RPL36: biochemical pActivity 7.99
- DDC: biochemical pActivity 5.82
- NSFL1C (NSFL1 cofactor): biochemical pActivity 7.07
- RPL18A: biochemical pActivity 5.5
- SF3A3: biochemical pActivity 8.01
- PGAM1: biochemical pActivity 7.3
- SNU13: biochemical pActivity 5.46
- PPIL1: biochemical pActivity 4.0
- SFXN3: biochemical pActivity 5.87
- MCCC2 (methylcrotonyl-CoA carboxylase subunit 2): biochemical pActivity 6.99
- PSMA2: biochemical pActivity 7.8
- H1-10: biochemical pActivity 7.78
- RPL37A: biochemical pActivity 7.31
- MAP3K2: biochemical pActivity 5.18
- DENR: biochemical pActivity 8.02
- EIF4A1: biochemical pActivity 4.24
- IARS1: biochemical pActivity 5.34
- PSMD6: biochemical pActivity 7.32
- PGAM5: biochemical pActivity 5.14
- ERN2 (endoplasmic reticulum to nucleus signaling 2): biochemical pActivity 5.87
- EXOSC9: biochemical pActivity 5.64
- IGF2BP1: biochemical pActivity 7.75
- ARL1: biochemical pActivity 5.54
- SLC7A1: biochemical pActivity 5.78
- GLS: biochemical pActivity 4.52
- TNPO3: biochemical pActivity 6.17
- SPCS3: biochemical pActivity 4.07
- MAP3K20: biochemical pActivity 5.24
- DOCK11: biochemical pActivity 6.9
- RAD50: biochemical pActivity 5.76
- PIM1 (Pim-1 proto-oncogene, serine/threonine kinase): biochemical pActivity 7.42
- HSP90AB1: biochemical pActivity 7.08
- CPS1: biochemical pActivity 6.73
- RPL7A: biochemical pActivity 5.01
- DYRK1A: biochemical pActivity 4.93
- APEH: biochemical pActivity 5.5
- SOAT1 (sterol O-acyltransferase 1): biochemical pActivity 5.15
- TKT: biochemical pActivity 6.82
- RPS6KA1: biochemical pActivity 5.87
- SAE1: biochemical pActivity 4.25
- CCNE1: biochemical pActivity 7.82
- HSDL2 (hydroxysteroid dehydrogenase like 2): biochemical pActivity 5.0
- RASSF5 (Ras association domain family member 5): biochemical pActivity 5.33
- SMC3: biochemical pActivity 6.37
- ZNF207: biochemical pActivity 6.49
- MRPL37: biochemical pActivity 7.69
- TNK1: biochemical pActivity 7.56
- SLC39A11: biochemical pActivity 5.77
- DAP3: biochemical pActivity 4.67
- EEF1E1: biochemical pActivity 6.3
- ANP32B: biochemical pActivity 5.0
- MINK1 (misshapen like kinase 1): biochemical pActivity 4.44
- TAF15: biochemical pActivity 7.56
- FIS1: biochemical pActivity 5.15
- SPOUT1: biochemical pActivity 5.45
- EPHA4: biochemical pActivity 5.5
- ROCK1: biochemical pActivity 5.69
- BRD2: biochemical pActivity 6.25
- TMBIM6 (transmembrane BAX inhibitor motif containing 6): biochemical pActivity 4.51
- ARHGDIB (Rho GDP dissociation inhibitor beta): biochemical pActivity 4.58
- MAP3K1: biochemical pActivity 5.72
- YWHAH (tyrosine 3-monooxygenase/tryptophan 5-monooxygenase activation protein eta): biochemical pActivity 7.0
- ACOX3: biochemical pActivity 5.33
- RRP15: biochemical pActivity 5.93
- VASP: biochemical pActivity 7.06
- EPHA7: biochemical pActivity 5.93
- SLC25A11: biochemical pActivity 8.7
- DDX18: biochemical pActivity 7.78
- SEC22B: biochemical pActivity 5.48
- CHD4: biochemical pActivity 6.21
- SLC5A1: biochemical pActivity 7.52
- TGFBR2 (transforming growth factor beta receptor 2): biochemical pActivity 8.18
- TUBGCP4: biochemical pActivity 6.13
- NDUFAB1: biochemical pActivity 5.57
- PCK2: biochemical pActivity 6.37
- DCPS: biochemical pActivity 4.06
- ILF2: biochemical pActivity 7.87
- PHGDH: biochemical pActivity 4.82
- TUBA8: biochemical pActivity 5.32
- EFHD2: biochemical pActivity 7.81
- CDC37: biochemical pActivity 8.06
- CCAR2: biochemical pActivity 7.85
- NUMA1: biochemical pActivity 7.5
- DCTN3: biochemical pActivity 4.57
- ADSS2: biochemical pActivity 9.0
- IDH3A: biochemical pActivity 7.46
- DHCR7: biochemical pActivity 8.26
- MAP4K5: biochemical pActivity 5.0
- PRDX2: biochemical pActivity 5.16
- MAP3K5: biochemical pActivity 7.0
- ATP5MG: biochemical pActivity 6.67
- NEK1: biochemical pActivity 9.12
- MRPL38: biochemical pActivity 7.91
- AKT3: biochemical pActivity 5.55
- STK4: biochemical pActivity 7.42
- TWF2: biochemical pActivity 4.76
- HADHB: biochemical pActivity 8.03
- GSTP1: biochemical pActivity 4.23
- STAU1: biochemical pActivity 7.87
- TARS2: biochemical pActivity 8.23
- JUP: biochemical pActivity 4.9
- TMCO1: biochemical pActivity 6.55
- CABLES1: biochemical pActivity 7.02
- TIMM9: biochemical pActivity 4.97
- DPYSL3: biochemical pActivity 6.22
- NMT1: biochemical pActivity 7.1
- EIF2B4: biochemical pActivity 6.51
- MRPS35 (mitochondrial ribosomal protein S35): biochemical pActivity 8.14
- DNAH12 (dynein axonemal heavy chain 12): biochemical pActivity 8.13
- COASY: biochemical pActivity 5.14
- RBBP7: biochemical pActivity 4.35
- RPS15: biochemical pActivity 7.83
- RPS8 (ribosomal protein S8): biochemical pActivity 5.02
- CDK12: biochemical pActivity 6.36
- HUWE1 (HECT, UBA and WWE domain containing E3 ubiquitin protein ligase 1): biochemical pActivity 5.5
- EIF4H: biochemical pActivity 4.97
- EIF2B2: biochemical pActivity 7.96
- PRKAB1: biochemical pActivity 5.41
- UQCRC1: biochemical pActivity 8.29
- WDR1: biochemical pActivity 7.09
- ARHGDIA: biochemical pActivity 4.24
